Organism: Mus musculus
Source: TFLink, small-scale evidence

Targets (12):
- Cdk1 (cyclin dependent kinase 1): inferred by curator [TRRUST]; PMID 24392139, 29087512
- Cdkn1a (cyclin dependent kinase inhibitor 1A): inferred by curator [TRRUST]; PMID 19270157, 29087512, 18371338
- Cdkn2a (cyclin dependent kinase inhibitor 2A): chromatin immunoprecipitation assay, inferred by curator [GTRD, TRRUST]; PMID 20808772, 19270157, 29087512, 27924024, 15964995
- Cdkn2d (cyclin dependent kinase inhibitor 2D): inferred by curator [TRRUST]; PMID 19270157, 29087512
- Dkk1 (dickkopf WNT signaling pathway inhibitor 1): inferred by curator [TRRUST]; PMID 29087512, 19351856
- E4f1 (E4F transcription factor 1): inferred by curator [TRRUST]; PMID 21088222, 29087512
- Hmga2 (high mobility group AT-hook 2): inferred by curator [TRRUST]; PMID 22351929, 29087512
- Ikzf1 (IKAROS family zinc finger 1): inferred by curator [TRRUST]; PMID 29087512, 22185780
- Nanog (Nanog homeobox): inferred by curator [TRRUST]; PMID 25348805, 29087512
- Nfkb1 (nuclear factor of kappa light polypeptide gene enhancer in B cells 1, p105): inferred by curator [TRRUST]; PMID 25348805, 29087512
- Pmaip1 (phorbol-12-myristate-13-acetate-induced protein 1): inferred by curator [TRRUST]; PMID 18411339, 29087512
- Pten (phosphatase and tensin homolog): inferred by curator [TRRUST]; PMID 29087512, 22614013

Transcription factor: Bmi1 (Bmi1 proto-oncogene, polycomb ring finger)
